GO term: glucose-6-phosphate dehydrogenase activity
Species: Saccharomyces cerevisiae S288C
Database: Gene Ontology annotations
Description: Catalysis of the reaction: D-glucose 6-phosphate + NADP+ = D-glucono-1,5-lactone 6-phosphate + NADPH + H+.
Identifier: GO:0004345
Synonyms: 6-phosphoglucose dehydrogenase activity; D-glucose 6-phosphate dehydrogenase activity; G6PDH; glucose 6-phosphate dehydrogenase (NADP) activity; glucose-6-phosphate 1-dehydrogenase activity; NADP-dependent glucose 6-phosphate dehydrogenase activity
Parent terms: is a oxidoreductase activity, acting on the CH-OH group of donors, NAD or NADP as acceptor
Aspect: molecular function
Evidence codes: IBA biological aspect of ancestor; IEA electronic annotation; IMP mutant phenotype; ISS sequence or structural similarity; RCA reviewed computational analysis

Genes annotated directly (1):
- ZWF1 (glucose-6-phosphate dehydrogenase): enables, IMP PMID:2001672; IMP PMID:2269430; IEA; ISS; 3 more
